GO term: camera-type eye development
Species: Xenopus laevis
Database: Gene Ontology annotations
Description: The process whose specific outcome is the progression of the camera-type eye over time, from its formation to the mature structure. The camera-type eye is an organ of sight that receives light through an aperture and focuses it through a lens, projecting it on a photoreceptor field.
Identifier: GO:0043010
Parent terms: is a eye development
Child terms with annotated genes: lens development in camera-type eye (7); embryonic camera-type eye development (5); camera-type eye morphogenesis (12); retina development in camera-type eye (14)
Aspect: biological process
Evidence codes: IEA electronic annotation; IMP mutant phenotype; TAS traceable author statement

Genes annotated directly (5):
- c-answer.L (cold-blooded animal-specific wound epithelium receptor-binding protein L homeolog): acts upstream of or within, IMP PMID:31644900
- fzd5.S (frizzled class receptor 5 S homeolog): acts upstream of or within, TAS PMID:16854977
- pax6.L (paired box 6 L homeolog): acts upstream of or within, IEA | acts upstream of or within positive effect, IMP PMID:31872467
- pax6.S (paired box 6 S homeolog): acts upstream of or within, IEA
- wls.L (wntless Wnt ligand secretion mediator L homeolog): acts upstream of or within, IMP PMID:19223472

Further genes annotated to more specific terms (26):
- nde1.S (nudE neurodevelopment protein 1 S homeolog)
- ctnnb1.S (catenin beta 1 S homeolog)
- hes2.L (hes family bHLH transcription factor 2 L homeolog)
- dclk1.S (doublecortin like kinase 1 S homeolog)
- atoh7.S (atonal bHLH transcription factor 7 S homeolog)
- hes4.L (hes family bHLH transcription factor 4 L homeolog)
- wnt6.S (Wnt family member 6 S homeolog)
- vsx1.L (visual system homeobox 1 L homeolog)
- fzd4.S (frizzled class receptor 4 S homeolog)
- foxn4.S (forkhead box N4 S homeolog)
- neurod4.L (neuronal differentiation 4 L homeolog)
- prox1.L (prospero homeobox 1 L homeolog)
- atoh7.L (atonal bHLH transcription factor 7 L homeolog)
- phactr4.L (phosphatase and actin regulator 4 L homeolog)
- dcx.S (doublecortin S homeolog)
- smarca5.S (SNF2 related chromatin remodeling ATPase 5 S homeolog)
- edil3.L (EGF like repeats and discoidin domains 3 L homeolog)
- foxe3.L (forkhead box E3 L homeolog)
- ctnnb1.L (catenin beta 1 L homeolog)
- phactr4.S (phosphatase and actin regulator 4 S homeolog)
- lhx1.L (LIM homeobox 1 L homeolog)
- ift122.L (intraflagellar transport 122 L homeolog)
- tdrd7.L (tudor domain containing 7 L homeolog)
- unc45b.S (unc-45 myosin chaperone B S homeolog)
- dcx.L (doublecortin L homeolog)
- hes4.S (hes family bHLH transcription factor 4 S homeolog)
